Organism: Mus musculus
Source: Mouse Genome Informatics, Mammalian Phenotype annotations of single-gene genotypes

Genes whose perturbation gives this phenotype (1):
- Pcgf6 (polycomb group ring finger 6): Pcgf6<tm1.2Hko>/Pcgf6<tm1.2Hko> PMID:28304275

Phenotype: decreased nucleated erythrocyte cell number
decreased numbers of nucleated red blood cells at stages when these cells are normally replaced by mature, enucleated, red blood cells
Identifier: MP:0012398
Parent terms: is a abnormal nucleated erythrocyte cell number
